# ceramide binding

Organism: Sus scrofa
Source: Gene Ontology annotations
Aspect: molecular function
Evidence codes: IBA biological aspect of ancestor; IEA electronic annotation; ISS sequence or structural similarity

Binding to a ceramide, a class of lipids composed of sphingosine linked to a fatty acid. Ceramides are a major component of cell membranes.

Genes annotated directly (4):
- CERT1 (ceramide transporter 1): enables, IEA
- CLN8 (CLN8 transmembrane ER and ERGIC protein): enables, IBA; IEA
- PLEKHA8 (pleckstrin homology domain containing A8): enables, IEA
- VDAC2 (voltage dependent anion channel 2): enables, ISS

Further genes annotated to more specific terms (7):
- CLIP3 (CAP-Gly domain containing linker protein 3)
- EPDR1 (ependymin related 1)
- GLTP (glycolipid transfer protein)
- GLTPD2 (glycolipid transfer protein domain containing 2)
- MAG (myelin associated glycoprotein)
- PSAP (prosaposin)
- RTN4R (reticulon 4 receptor)

Identifier: GO:0097001
Parent terms: is a sphingolipid binding
Child terms with annotated genes: ganglioside binding (5); ceramide 1-phosphate binding (3)
